ZNF350 (zinc finger protein 350)
Homo sapiens, GTRD 20.06

Method: at least one ChIP-seq meta-cluster of the factor in the promoter, -1000 to +100 bp from the transcription start site

Bound genes (1609):
AAMDC, AASS, ABCA11P, ABCA7, ABCA9, ABCC2, ABCD2, ABCG1, ABHD17B, ABHD2, ABHD8, ABTB3, AC002310.4, AC004771.4, AC005759.1, AC006504.7, AC008115.3, AC008572.1, AC010271.2, AC010319.3, AC010761.2, AC011466.1, AC011498.1, AC012368.1, AC013565.3,
AC018680.1, AC026765.2, AC027307.1, AC069185.1, AC073263.2, AC074032.1, AC080013.3, AC084346.1, AC093424.1, AC093512.1, AC103724.3, AC135050.5, AC138932.5, AC242426.2, AC242426.3, AC254633.1, ACSF2, ACTA2, ACTB, ACTL6A, ACTMAP, ACTN3, ADAM9, ADAMTS17, ADAMTSL1,
ADAMTSL5, ADCK2, ADGRF3, ADPGK, ADPGK-AS1, AF001548.1, AGO3, AGPAT1, AGPAT4, AK2, AKAP11, AKIRIN2, AKNA, AKT2, AL008635.1, AL034428.1, AL080276.2, AL118558.3, AL132857.1, AL133410.1, AL135787.1, AL138762.1, AL138966.2, AL139286.2, AL139288.1,
AL160313.1, AL161937.1, AL162582.1, AL356441.1, AL358790.1, AL360270.3, AL365295.1, AL365436.2, AL596094.1, ALDH1A1, ALDH6A1, ALDOA, ALG10B, ALG5, ALKBH6, ALKBH7, ALPK1, AMBRA1, ANAPC5, ANGEL2, ANK3, ANKHD1, ANKHD1-DT, ANKHD1-EIF4EBP3, ANKRD13A,
ANKRD27, ANKRD54, ANO10, ANP32E, ANXA4, AOC1, AP001412.1, AP2S1, AP3M2, APLP1, APOBEC3H, APOLD1, APTX, ARHGAP28, ARHGEF9, ARID1A, ARID3B, ARL15, ARL4D, ARL5B, ARNT, ASAH2B, ASF1A, ASNS, ASPH,
ASXL1, ATF2, ATF4, ATF7, ATF7-NPFF, ATF7IP, ATF7IP2, ATG2A, ATP4A, ATP5F1B, ATP5IF1, ATP5MC3, ATP5PF, ATP6V1E1, AURKAIP1, AVPI1, BABAM1, BAG1, BAG2, BAZ2A, BAZ2B, BBIP1, BBS10, BBX, BCL2,
BCL2L13, BEX4, BFSP1, BIRC3, BIVM, BLVRB, BLZF1, BMS1, BORA, BORCS7, BPGM, BPNT1, BRCA1, BRIP1, BRPF1, BSDC1, BTD, BTF3L4, BTN2A1, BTN2A2, C11orf24, C12orf57, C16orf95, C16orf95-DT, C19orf38,
C1GALT1, C1QTNF6, C21orf58, C5orf22, C9orf43, C9orf72, C9orf85, CA13, CA5BP1, CACNB3, CALR, CAMTA1, CAND1, CAPS2, CARD8, CASP8AP2, CAT, CATSPERG, CBLB, CBR1, CBR3-AS1, CBX5, CCAR1, CCDC117, CCDC14,
CCDC150, CCDC51, CCDC61, CCDC71L, CCDC82, CCDC85C, CCHCR1, CCKBR, CCNB1IP1, CCNC, CCND3, CCNI2, CCNK, CCNT2, CD101-AS1, CD83, CDC50A, CDC5L, CDCA2, CDH1, CDK1, CDK11A, CDK12, CDK16, CDK19,
CDK5R2, CDK5RAP1, CDKN2AIP, CDKN2D, CDR2L, CDV3, CEACAMP10, CENPA, CENPF, CENPN, CENPU, CEP44, CEP57, CEP95, CFAP144, CFAP20, CFLAR, CHCHD10, CHCHD4, CHCHD5, CHD2, CHD4, CHD8, CHEK1, CHFR,
CHMP5, CHRNB4, CHSY1, CIBAR1, CIC, CIT, CKS1B, CLCN3, CMC2, CNNM2, CNNM3, CNOT1, CNPY3, COA4, COA6, COA6-AS1, COL9A3, COMMD4, COMMD6, COPS4, COPS7B, COQ3, COQ8A, COX10, COX10-DT,
COX14, COX16, COX17, COX6B1, COX8A, CPT1C, CRADD, CRAMP1, CREB3L4, CREB5, CREBL2, CRELD1, CRK, CRYZL1, CS, CSGALNACT1, CSNK1G3, CSRNP3, CSTF3, CSTF3-DT, CTDSPL2, CYB5B, CYBC1, CYP2R1, CYP4X1,
CYTH2, DALRD3, DAPK2, DAPK3, DBF4B, DBP, DCAF6, DCTN4, DCTPP1, DCXR, DCXR-DT, DDOST, DDX5, DDX50, DDX55, DEDD2, DEPP1, DERL3, DGUOK, DHDH, DHFR, DHTKD1, DHX8, DIABLO, DIP2C,
DIPK2A, DKKL1, DLX6, DMAC2, DMAP1, DMRTA2, DMXL1, DNAAF3, DNAAF6, DNAI3, DNAJA1, DNAJB4, DNAJC12, DNAJC7, DNAJC8, DNM2, DOHH, DORIP1, DPF3, DPH1, DPYSL2, DRC12, DROSHA, DSTN, DTL,
DUSP6, DUSP7, DUX4L18, DZIP1L, EBF1, ECH1, EEF1D, EEIG2, EFCAB11, EGLN2, EHBP1, EIF2AK3, EIF2AK3-DT, EIF2B2, EIF3F, EIF3H, EIF3K, EIF4A1P7, ELAVL2, ELL, EMC10, EMD, EML2, EN1, ENPP3,
ENSA, ENSG00000116957, ENSG00000149557, ENSG00000152926, ENSG00000163156, ENSG00000166272, ENSG00000171570, ENSG00000179362, ENSG00000186184, ENSG00000188223, ENSG00000196826, ENSG00000196951, ENSG00000198948, ENSG00000205794, ENSG00000213297, ENSG00000213904, ENSG00000215154, ENSG00000215486, ENSG00000216775, ENSG00000224043, ENSG00000224157, ENSG00000224358, ENSG00000224579, ENSG00000227775, ENSG00000228036,
ENSG00000228175, ENSG00000230021, ENSG00000230310, ENSG00000230695, ENSG00000231154, ENSG00000231170, ENSG00000232633, ENSG00000234494, ENSG00000234509, ENSG00000235159, ENSG00000236094, ENSG00000237298, ENSG00000237436, ENSG00000244265, ENSG00000244573, ENSG00000245552, ENSG00000246560, ENSG00000248101, ENSG00000249028, ENSG00000249494, ENSG00000249572, ENSG00000250629, ENSG00000250666, ENSG00000250995, ENSG00000251249,
ENSG00000251298, ENSG00000253603, ENSG00000254929, ENSG00000255104, ENSG00000255439, ENSG00000255508, ENSG00000256100, ENSG00000256155, ENSG00000256206, ENSG00000256943, ENSG00000257379, ENSG00000258101, ENSG00000258633, ENSG00000258658, ENSG00000259053, ENSG00000259316, ENSG00000259522, ENSG00000259595, ENSG00000260265, ENSG00000260927, ENSG00000261303, ENSG00000262322, ENSG00000262481, ENSG00000263963, ENSG00000264920,
ENSG00000265342, ENSG00000267001, ENSG00000267002, ENSG00000267120, ENSG00000267179, ENSG00000267268, ENSG00000267314, ENSG00000267452, ENSG00000267581, ENSG00000267740, ENSG00000268186, ENSG00000268744, ENSG00000268750, ENSG00000268870, ENSG00000268889, ENSG00000269038, ENSG00000269307, ENSG00000269476, ENSG00000270427, ENSG00000271040, ENSG00000271119, ENSG00000272410, ENSG00000272677, ENSG00000272752, ENSG00000273167,
ENSG00000274430, ENSG00000275038, ENSG00000275198, ENSG00000275693, ENSG00000276784, ENSG00000279326, ENSG00000279362, ENSG00000279407, ENSG00000279901, ENSG00000280247, ENSG00000280351, ENSG00000280426, ENSG00000280734, ENSG00000280893, ENSG00000281010, ENSG00000282381, ENSG00000282501, ENSG00000282836, ENTPD1-AS1, EPCIP-AS1, EPHX1, EPS15, ERC2, ERF, ERGIC2,
ERH, ERV3-1, ESRRB, ESYT1, ETV1, ETV4, ETV5, ETV6, EVI5, EVI5L, EWSAT1, EXD3, EXOC4, EXOSC3, EXOSC8, EXTL3, FAM111A-DT, FAM111B, FAM114A2, FAM117B, FAM135A, FAM13A, FAM168A, FAM222B, FAM228B,
FAM43A, FAM76A, FAM76B, FANCM, FAXDC2, FBLN5, FBRS, FBXL8, FBXO16, FBXO21, FBXO24, FBXO27, FBXO32, FBXO5, FBXO8, FDFT1, FDXR, FGFR1OP2, FIRRE, FKBP14, FKBP3, FN1, FNDC3A, FOSL2, FOXC1,
FREM2, FRRS1, FRYL, FTL, FXR1, FZD2, G2E3, G3BP2, GABPA, GADD45A, GALM, GALNT9, GALNTL5, GARIN5A, GAS7, GBA1, GBA1LP, GBF1, GCAT, GDF11, GDI2, GIN1, GJA1, GLA, GLDC,
GLMN, GLRX5, GLTC1, GLUD1P2, GLYATL1, GLYATL1-AS1, GNA12, GNAI2, GNAL, GOLGB1, GOLPH3L, GPATCH2, GPBP1, GPC2, GPHA2, GPR137, GPR158, GPR180, GRAMD2B, GRB2, GRB7, GRK6, GRN, GRPEL1, GRPEL2,
GRPR, GRWD1, GTF2H4, GTPBP2, GTPBP3, GUCY1B1, H2AC13, H2AC20, H2AC25, H2AC6, H2BC13, H2BC21, H2BC26, H2BC5, H3-3B, H4C4, HACL1, HACL2, HCG25, HCP5, HDAC6, HDAC8, HDGFL2, HERPUD1, HINT2,
HLA-A, HLA-C, HLA-DPB1, HLA-E, HLA-F, HLCS, HLTF, HMGA1, HMGB1, HMGB2, HMGCS1, HMGN1, HMGN3, HMGN5, HNRNPA1, HNRNPD, HNRNPH2, HNRNPK, HNRNPUL1, HOMER1, HS3ST3B1, HSD11B1L, HSD17B12, HSPA1B, HSPA2,
HSPA2-AS1, HSPB6, HSPD1, HSPE1, HSPE1-MOB4, HYI, HYKK, IBTK, ICAM5, ID1, ID4, IDI1, IER5L, IFI6, IFIT1, IFT140, IFT27, IFT38, IGF2BP3, IGFL4, IGFLR1, IL1RAP, ILF2, ILF3, ILF3-DT,
IMP3, IMP4, ING1, INPP5B, INTS13, INTS14, INTS3, INTS7, IPO4, IQCN, ISCA2, ISOC2, ITGB1BP2, ITSN1, IVD, IZUMO1, JAKMIP2, JMJD4, JPT2, JPX, JRK, KANSL1, KANTR, KAT5, KAT6B,
KAT8, KCNAB2, KCNC3, KCTD5, KCTD9, KDM3A, KDM4A, KDM8, KDSR, KHSRP, KIAA0408, KIAA1217, KIAA1586, KIFAP3, KLHL20, KMT5A, KPNA4, KRR1, KRT38, LAMTOR4, LARP4, LAS1L, LCA5, LDHB, LENG8,
LENG8-AS1, LENG9, LETMD1, LGALS1, LGR4, LGR4-AS1, LIN52, LINC00173, LINC00240, LINC00662, LINC00665, LINC00910, LINC01013, LINC01089, LINC01275, LINC01482, LINC01535, LINC01569, LINC01572, LINC01585, LINC01746, LINC01844, LINC01968, LINC02202, LINC02356,
LINC02506, LINC02593, LINC02615, LINC02643, LINC02889, LINC02985, LINC02987, LIPG, LMAN2, LNP1, LNX2, LOC100421646, LOC100422399, LOC101927572, LOC101928682, LOC105372430, LOC107985532, LOC124901355, LOC124901449, LOC124904039, LOC124904795, LOC127814295, LRCH4, LRIF1, LRP10,
LRRC17, LRRC27, LRRC49, LRRK2, LSM8, LTN1, LUZP1, LYPD6, LYRM7, LYSMD1, LYSMD3, LZIC, LZTFL1, MAD2L1BP, MAEA, MAFB, MAGI3, MAGOH, MAGOH-DT, MAGOHB, MAHAC, MALSU1, MAML1, MAN2C1, MAP3K13,
MAP3K3, MAP3K7, MAP3K9, MAP3K9-DT, MAP4K1, MAPK1, MAPKBP1, MAPRE1, MARCHF2, MASTL, MAT2B, MATN1-AS1, MAU2, MBIP, MBNL2, MCCC1, MCL1, MCM3, MCM3AP, MCM5, MCM6, MCM9, MCUR1, MDC1, MDN1,
MED18, MED21, MED23, MED29, MEIOC, MEOX1, METTL13, METTL17, METTL9, MEX3C, MFAP3, MGAM2, MGC16275, MIA3, MICB, MICOS13, MIEF2, MIGA2, MIIP, MIR191, MIR2113HG, MIR22HG, MIR301B, MIR3646, MIR4428,
MIR4470, MIR4479, MIR4794, MIR548AL, MIR638, MIR933, MLC1, MLLT1, MMP11, MMS22L, MNT, MORC3, MORF4L2, MPC2, MPP2, MPP7, MPRIP, MR1, MRFAP1L2, MRPL18, MRPL44, MRPL51, MRPS14, MRPS9, MRTFA,
MSANTD4, MSH3, MSTO1, MT-ND4, MT-ND6, MT-TE, MT-TT, MTCO3P12, MTF2, MTFR2, MTHFD2, MTMR4, MTMR9, MTND3P13, MTND4LP24, MTND5P11, MTOR, MTR, MTRF1L, MVB12A, MVD, MXD3, MYB, MYBBP1A, MYL1,
MYL11, MYO19, MYO1B, MZT1, N4BP1, N4BP2L2, NAA35, NABP2, NAE1, NANP, NATD1, NBR1, NBR2, NCAPD2, NCEH1, NCKAP5L, NCLN, NCOA4, NCOR2, NDE1, NDRG4, NDUFA11, NDUFAF3, NDUFAF8, NDUFB11,
NDUFS7, NDUFS8, NEDD9, NEFH, NEU1, NF2, NFATC3, NFIA, NFKBIB, NFYB, NFYC, NGDN, NHSL1, NIF3L1, NIPAL3, NKIRAS2, NKX3-2, NLGN2, NLK, NME1, NME1-NME2, NME7, NME9, NMNAT1, NOP16,
NOSIP, NOXA1, NPC2, NPHP3, NPHS1, NPPC, NR1H2, NR2C2AP, NR3C2, NRBF2, NSUN4, NSUN6, NTPCR, NUCB1, NUDT15, NUF2, NUP43, NUP62CL, NUP98, NXT2, OGG1, OLIG1, OLMALINC, OR2I1, OS9,
OTUD6B, OTUD6B-AS1, OXR1, OXSR1, P4HA1, P4HB, PAAF1, PAF1, PAK4, PANK1, PANK3, PAPSS2, PARP4, PAX6, PAXBP1, PBX1, PBXIP1, PCLAF, PCNT, PCP4L1, PCYT1A, PDE4B, PDE4D, PDE6D, PDK4,
PDP2, PDXP, PDXP-DT, PEX11G, PEX13, PFKFB2, PGAM1P5, PGAP2, PGD, PGM2L1, PHACTR4, PHC1, PHETA1, PHF14, PHF21A, PHF23, PHGDH, PHLDB2, PHPT1, PHTF2, PHYH, PIGBOS1, PIGW, PIH1D1, PIK3R3,
PIN4, PIP4P1, PJA2, PKD1L2, PKM, PLAUR, PLCL1, PLEKHA8, PLEKHG2, PLK1, PLPP7, PMEL, PMS2P4, PNPO, PNRC1, PNRC1-DT, POC5, POGLUT2, POLA2, POLE3, POLR1C, POLR2B, POLR2I, POLR3GL, PPIF,
PPIG, PPIL3, PPIP5K2, PPOX, PPP1R3F, PPP2R1A, PPP2R5B, PPP2R5C, PPP6R3, PQBP1, PRC1, PRDX5, PRKAB2, PRKACB, PROSER3, PRPS1, PRR13, PRR14, PRRC2A, PRRG2, PRRT2, PRUNE2, PSAP, PSCA, PSD2-AS1,
PSENEN, PSMA1, PSMA6, PSMB3, PSMB7, PSMC4, PSMD11, PSMD3, PSMG3-AS1, PTER, PTH, PTK2B, PTMA, PTPN1, PTPRO, PTPRS, PTRH2, PTTG1, PUM3, PUS10, PWWP2A, PXDC1, R3HDM1, RAB18, RAB27A,
RAB39A, RAB3A, RAB4B, RAB5B, RAB6A, RABAC1, RAD52, RAET1G, RAI14, RANBP3L, RAP2A, RAP2B, RARB, RBBP4, RBIS, RBM10, RBM15, RBM15-AS1, RBM4, RBM42, RBMS3-AS1, RCAN1, RCC1, RECQL5, REV3L,
RFX1, RGL2, RGMB, RGMB-AS1, RGS4, RGS5, RGS9BP, RHEB, RHEBL1, RHOA, RHOF, RMI1, RMP24, RN7SL41P, RN7SL525P, RND1, RNF167, RNF6, RNFT1, RNFT1-DT, RNU1-19P, RNU2-17P, RNU2-2, RNU4-71P, RNU5A-8P,
RNU5E-4P, RNU6-914P, RNU6-992P, RNU6ATAC, RNU7-1, RO60, RPA2, RPL15P13, RPL23, RPL27, RPL29, RPL36, RPL37, RPL5, RPS11, RPS15A, RPS19, RPS20, RPS24, RPS24P4, RPS6, RPS6KB1, RPS7, RSPH3, RSPH4A,
RTTN, RUBCN, RUNDC3B, RYR2, S100A11, SACK1D, SAMTOR, SAP30BP, SCOC, SDE2, SDHAF1, SDHAP3, SDR39U1, SEC1P, SEC22C, SEC63, SELENOI, SELENOP, SEMA6D-AS2, SERINC5, SERTAD1, SESN3, SETD3, SETD5, SF1,
SF3A3, SF3B6, SFN, SFPQ, SFT2D3, SH3BGR, SH3BGRL, SH3RF2, SHC1, SHOC2, SHPRH, SIRT2, SLC11A2, SLC12A2, SLC12A2-DT, SLC1A3, SLC24A1, SLC25A11, SLC25A25, SLC25A30, SLC26A11, SLC26A2, SLC29A1, SLC35F2, SLC36A1,
SLC38A2, SLC39A1, SLC39A3, SLC39A9, SLC43A2, SLC71A1, SLC7A11, SLC9B2, SLF2, SLFN12, SLU7, SMAD6, SMCR8, SMG8, SNAI2, SNAI3-AS1, SNAP47, SNAPC1, SNCA, SNHG10, SNHG19, SNHG3, SNORA21, SNORD54, SNORD59A,
SNORD60, SNRPA, SNRPB2, SNX12, SOCS5, SOD1, SOX9, SOX9-AS1, SP1, SP2, SPACA5, SPAG4, SPAG7, SPAG9, SPATA13, SPATA17, SPC24, SPOCD1, SPRY4, SPRYD3, SPTBN4, SPTLC1P1, SPTLC2, SRF, SRGAP3,
SRSF1, SSB, SSBP1, SSX2IP, ST20, ST20-MTHFS, ST6GALNAC2, STAG2, STAG3, STAG3L4, STAG3L5P, STAT2, STK17A, STK40, STOX2, STPG1, STRIP1, STX16, STX16-NPEPL1, STXBP5-AS1, SUCLA2, SUCLA2-AS1, SUCO, SUGP1, SULF1,
SUOX, SYCE3, TACC2, TAGAP-AS1, TARS1, TARS2, TATDN2, TBC1D10B, TBC1D12, TBC1D22A, TBC1D31, TBCB, TBX18, TBX3, TCEAL4, TCERG1, TCF19, TCF4, TCP1, TCTA, TDP1, TDRKH, TDRKH-AS1, TEKT1, Telomerase-vert,
TEPSIN, TERC, TES, TESK2, THAP10, THAP7, THAP7-AS1, THOC2, THUMPD3-AS1, TICRR, TIGD5, TIMM17B, TIMM44, TIPIN, TJP3, TLX3, TM2D2, TMA16, TMA7, TMBIM6, TMCO1, TMED1, TMEM123, TMEM160, TMEM161B,
TMEM161B-DT, TMEM184C, TMEM185B, TMEM209, TMEM231, TMEM242, TMEM256, TMEM263, TMEM30A-DT, TMEM33, TMEM41A, TMEM45A, TMEM60, TMOD1, TMSB10, TMT1A, TMX1, TMX2, TMX2-CTNND1, TNFAIP8, TNFRSF10B, TNFRSF10D, TNKS, TNPO2, TNPO3,
TNRC6B, TOMM20, TOMM40L, TOMM70, TOP2A, TOP3A, TP53BP1, TPI1P2, TPM3P9, TPRA1, TRADD, TRAF2, TRAF3IP2-AS1, TRAF4, TRAF7, TRAV10, TRCR1, TRIB1, TRIM11, TRIM24, TRIM28, TRIM35, TRIM37, TRIM38, TRIM59,
TRIM59-IFT80, TRIM68, TRIOBP, TRIP4, TRIR, TRMT10C, TRMT112, TROAP, TSC22D2, TSC22D4, TSLIG1, TTC14, TTC14-DT, TTC17, TTC23, TTC27, TTC4, TTF2, TTLL5, TTYH2, TUBA1A, TUBA1C, TUBD1, TUBGCP6, TUFT1,
TUT1, TVP23B, TXNDC12, TXNDC15, TXNIP, U2AF1L4, UBA1, UBALD2, UBASH3B, UBB, UBC, UBE2D3, UBE2T, UBP1, UCHL5, UHRF2, UIMC1, UNK, UNKL, UNKL-AS1, UPRT, UQCC5, USE1, USF3, USO1,
USP1, USP30, USP54, USPL1, UTP3, UTP6, VAMP1, VARS2, VAV3, VKORC1, VMA22, VMAC, VMP1, VPS26C, VPS51, VRK3, VTRNA1-1, WBP1, WDR24, WDR36, WDR37, WDR59, WDR62, WDR74, WDR81,
WEE2-AS1, WTAPP1, XBP1, XIST, XPC, XPO1, YBEY, YIF1B, YIPF3, YJU2, YME1L1, YOD1, YPEL1, YPEL3, YPEL5, Y_RNA, Z93930.2, ZBTB22, ZBTB35, ZBTB40, ZBTB5, ZC3H12C, ZC3H6, ZC3HC1, ZCCHC2,
ZDHHC12, ZDHHC24, ZFHX3-AS1, ZFP28, ZFP28-DT, ZIK1, ZNF107, ZNF114, ZNF136, ZNF138, ZNF140, ZNF143, ZNF143-AS1, ZNF146, ZNF155, ZNF160, ZNF182, ZNF217, ZNF219, ZNF221, ZNF226, ZNF227, ZNF230-DT, ZNF232, ZNF232-AS1,
ZNF253, ZNF26, ZNF28, ZNF284, ZNF286A, ZNF292, ZNF302, ZNF326, ZNF337-AS1, ZNF416, ZNF417, ZNF432, ZNF433, ZNF433-AS1, ZNF436-AS1, ZNF44, ZNF441, ZNF443, ZNF451, ZNF461, ZNF480, ZNF486, ZNF493, ZNF506, ZNF519,
ZNF555, ZNF561, ZNF563, ZNF564, ZNF565, ZNF566, ZNF566-AS1, ZNF568, ZNF569, ZNF570, ZNF575, ZNF579, ZNF587B, ZNF599, ZNF605, ZNF606-AS1, ZNF608, ZNF611, ZNF613, ZNF616, ZNF625, ZNF653, ZNF66, ZNF670, ZNF670-ZNF695,
ZNF675, ZNF678, ZNF680, ZNF695, ZNF700, ZNF701, ZNF706, ZNF708, ZNF71, ZNF714, ZNF718, ZNF721, ZNF726, ZNF737, ZNF761, ZNF764, ZNF765, ZNF766, ZNF780B, ZNF783, ZNF799, ZNF8, ZNF8-DT, ZNF8-ERVK3-1, ZNF808,
ZNF829, ZNF83, ZNF833P, ZNF841, ZNF85, ZNF875, ZNF91, ZNF93, ZRANB3
